Organism: Mus musculus
Source: miEAA, GO Annotations indirect mature

microRNAs (1):
- mmu-miR-7b-5p

microRNA set: branch elongation involved in ureteric bud branching (GO:0060681)
